Compound: GSK943
Species: Homo sapiens
Database: Probes & Drugs

Targets (16):
- GABRA1 (gamma-aminobutyric acid type A receptor subunit alpha1): biochemical pActivity 6.32
- GABRA2 (gamma-aminobutyric acid type A receptor subunit alpha2): biochemical pActivity 6.32
- GABRA3 (gamma-aminobutyric acid type A receptor subunit alpha3): biochemical pActivity 6.32
- GABRA4 (gamma-aminobutyric acid type A receptor subunit alpha4): biochemical pActivity 6.32
- GABRA5 (gamma-aminobutyric acid type A receptor subunit alpha5): biochemical pActivity 6.32
- GABRA6 (gamma-aminobutyric acid type A receptor subunit alpha6): biochemical pActivity 6.32
- GABRB1 (gamma-aminobutyric acid type A receptor subunit beta1): biochemical pActivity 6.32
- GABRB2 (gamma-aminobutyric acid type A receptor subunit beta2): biochemical pActivity 6.32
- GABRB3 (gamma-aminobutyric acid type A receptor subunit beta3): biochemical pActivity 6.32
- GABRD (gamma-aminobutyric acid type A receptor subunit delta): biochemical pActivity 6.32
- GABRE (gamma-aminobutyric acid type A receptor subunit epsilon): biochemical pActivity 6.32
- GABRG1 (gamma-aminobutyric acid type A receptor subunit gamma1): biochemical pActivity 6.32
- GABRG2 (gamma-aminobutyric acid type A receptor subunit gamma2): biochemical pActivity 6.32
- GABRG3 (gamma-aminobutyric acid type A receptor subunit gamma3): biochemical pActivity 6.32
- GABRP (gamma-aminobutyric acid type A receptor subunit pi): biochemical pActivity 6.32
- GABRQ (gamma-aminobutyric acid type A receptor subunit theta): biochemical pActivity 6.32
